muscle cell of wing axillary muscle III1
Drosophila melanogaster, FlyBase phenotype annotations (phenotypic class, or the anatomical structure affected)

Muscle cell that is part of a wing axillary muscle III1.

Identifier: FBbt:00003389
Synonyms: III1 cell; m.le.2 cell; muscle cell of anterior muscle of 3rd axillary sclerite; muscle cell of first muscle of pterale III; muscle cell of muscle of third axillary 54; pa2 cell
Parent terms: is a muscle cell of axillary muscle; part of wing axillary muscle III1

Genes whose perturbation gives this phenotype (2):
- ap (apterous): ap<4> PMID:11076753; ap<rK568> PMID:11076753
- Wnt2 (Wnt oncogene analog 2): Wnt2<O> PMID:11884040; Wnt2<RJ> (heat sensitive) PMID:11884040
